Organism: Mus musculus
Source: Enrichr library MGI Mammalian Phenotype Level 4 2024
Set type: genes associated with a phenotype
Resource: http://www.informatics.jax.org/

Genes (35):
Ccr6, Cd14, Cd70, Ddx60, Dicer1, Eif2ak2, Flt3, Ifi44, Ifit1, Ifit2, Ifitm3, Ifnar1, Ifnar2, Ifngr1, Ifnlr1, Ighm, Irf4, Irf8, Kcnj8, Kdelr1, Lta, Mavs, Neurl3, Prf1, Rab27a,
Relb, Serpinb9, Sfn, Sh2d1a, SLFN12, Stat1, Stat2, Sting1, Stx11, Tnf

Gene set: Increased Susceptibility To Riboviria Infection MP:0020913
